Organism: Homo sapiens
Source: GeneSigDB
Tissue: Prostate
Study organism: Human
Platform: IntelliGene Human Cancer CHIP
Source paper: PMID 12115487, table21

Genes (11):
ADAM9, ALDOA, BIRC2, CDC6, FN1, GPX1, MAPK6, QSOX1, RHOD, SSR1, TOP2A

Signature: Prostate_Suzuki02_11genes
Table II. Genes That Were Up- or Downregulated After Genistein Treatment
